Set: hsa-miR-4280
Species: Homo sapiens
Database: Enrichr library TargetScan microRNA 2017
Set type: predicted targets of a microRNA
Resource: http://www.targetscan.org/

Genes (1624):
PDCD1LG2, LSM5, PAPPA, SCML1, ADH6, CLEC16A, TSPAN17, SNTB2, CHML, IL17RD, BACH1, FOXA1, ZNF737, WWC2, CREM, FCHO1, NR2E1, FKBP7, SC5D, ANKRD34B, OIT3, AGO1, ZNF492, MACROD2, ILDR1,
GPRC5A, SNX13, ZBTB7A, SLC39A9, PSD3, PLCB1, ARHGAP29, CNIH4, ZFP42, PTCH1, TRIM2, ZSCAN22, TTLL2, ADGRB3, DHDDS, MAP9, RAB34, SLTM, ZNF473, TULP4, SBNO1, KY, EMP2, PPP2CB, UACA,
NUP98, B3GALNT2, SYNC, ARHGAP31, KLF9, ABHD11, MAP4K4, KPNA6, AKT3, BBX, LRRK1, PIP4K2B, SF3B1, ANKIB1, TMEM127, AGPAT5, FGA, RTL5, CRAMP1, THAP6, LRRC59, GABRB2, PDE4D, CCDC122, AEBP2,
DCANP1, IRS2, TGFBR1, STPG3, SELE, APC, SMARCA5, HECTD1, SRGAP1, AP3S2, KLHL3, RCSD1, PDE10A, NXPH1, UBQLNL, FYRD1, HORMAD1, CERT1, MIB1, TBC1D8B, TLDC2, MMS22L, MOB1B, PLXNC1, ZNF257,
HLA-DOA, OCLN, INSL3, ZNF585B, STAU1, ATG14, PCSK1, HNMT, CCDC93, NWD2, ZFAND1, ATP2C1, KLRD1, BEAN1, MKI67, SAP130, MIA3, GJA3, FGF12, SNX19, LANCL3, ZNF510, TBC1D20, SPINK13, MOBP,
CTPS2, TMPRSS11B, NUFIP2, EBPL, ZNF529, KLHL15, IKZF2, VEZF1, PDS5B, XKRY, SLC7A1, GLCE, PPP3R2, SEMA4A, UTP14C, GTF2A2, PPT1, BAAT, PIP4P2, LRRTM2, ARFGEF2, VEPH1, LGALS14, HIRA, ZNF91,
PKP1, TSC22D2, GLIS3, WNK3, CFL2, VPS53, STXBP6, PCMTD2, PTPDC1, SETD3, COX15, CEP112, CC2D2A, MEX3C, ZNF678, SPICE1, DIRC1, ARPIN-AP3S2, CFAP44, ABHD13, ATP4B, NEK7, VTA1, SLC25A12, CPT1A,
TMEM216, GDA, RNF138, RAP1GDS1, MTMR9, NUDT10, PDK4, DNAJB4, JPH3, TMEM50A, TRIM33, RPE, ELF1, C10orf88, ADRA2A, CEP43, HOXC13, JKAMP, MSTN, BNC2, DDX4, RRP7A, CAMKK2, YPEL1, FCRL6,
GPATCH4, FUCA2, SLC30A6, GPRIN3, DRP2, CCR1, AQP4, NAA38, MAP3K2, JRK, CLHC1, MYT1L, BMAL1, OTULINL, DCUN1D4, ETV5, HSD17B4, RC3H2, SPIN3, PDLIM3, PNMA5, PRSS16, FGD6, APLNR, RAB3GAP2,
ERCC4, ACVR2A, SBSN, POLE, API5, DPYSL4, PRR9, MSANTD4, CENPF, ZNF471, PHIP, NSD2, UBXN2B, MSX1, TIPARP, DNAAF9, ZC3H12C, SDCBP, RAB23, NUDT21, CISH, CDH6, SLC9A2, ATF7IP, FNDC3A,
ICA1L, KIF1C, CLIC4, RAB13, ARHGEF33, SCAPER, PDIA6, SLC33A1, PPP1R15B, THSD7A, COLGALT2, RHOH, TES, CCDC83, NKPD1, HMMR, PDIA3, RAB27A, ADGRF2P, C2orf68, MRPL19, SYNPO2, TRPM6, TRIM59, FGL2,
INPP5F, DCAF12, KIF3C, IGSF11, DPY19L4, TRIM29, LAMP2, LRRTM4, MCC, C5orf63, GFRA1, C1orf116, MID2, PRSS12, BCLAF1, ELK1, KPNA1, GAB2, GIMAP8, LPIN2, ATP8A1, KDM6A, EPM2AIP1, DAG1, MBD6,
AMPH, OGN, RNF180, ZNF300, RAB1B, TMEM245, UBE2K, CANX, PPIL4, FNDC3B, STAT6, PRX, TSN, PLEKHB2, MS4A2, DMRTB1, EIF5, ONECUT2, TENT4A, TCP10L, KIF1B, BRMS1L, DOP1A, NTRK2, H4C4,
SYNDIG1, ZDHHC23, ATG13, FAM24B, IFIT1, DIPK2A, PWP2, MLF1, FMNL2, RSL24D1, BMPR1A, SNHG28, KRAS, RAB3IP, MANBAL, DHCR7, CD276, KIAA1143, ENPP1, CFTR, SPRYD7, C8orf44-SGK3, NECAB1, SULT1C4, SLC35F5,
IPO5, FNIP1, FMN1, LRRC19, AAK1, PACRGL, SLC10A2, ATP1B1, SCAF4, NCOA3, IQCJ, TNRC6C, UCHL3, RPS6KA3, TNFRSF1A, PAQR5, CTDNEP1, MFAP3L, SH3YL1, DRAM1, TAF1L, PLA2G12A, TTN, ZFYVE28, ACTN2,
KCNQ5, CACNA1C, SPOCK3, UNC13A, KCNQ3, MS4A14, RPS6KA6, FAXC, CCBE1, PGM2L1, ABCF2, ZHX3, GRIPAP1, SNX4, CYP39A1, FAM114A1, NOL9, USP33, STYK1, LHCGR, MOB4, STK17A, DCUN1D5, AKR1E2, GATAD2A,
LIMA1, S1PR3, RUFY3, KLF2, PATE3, GFPT1, JADE2, CDSN, NAB1, CRPPA, TASOR2, CCDC88A, HAPLN1, GLRX, BOLA1, CBL, RD3, QSOX2, PAIP2B, NOTCH2, ARL6IP1, SEPTIN14, FAM222B, KCTD3, EPB41L5,
SPECC1L, PBX3, SEPTIN2, TMEM47, MLEC, WWTR1, DNAJC18, SMARCD1, SAMD12, NTRK3, REG4, SLC44A3, RGS2, POGLUT3, NEFL, ELF2, DCPH1, C6orf89, DTD1, SNAPC3, ZNF33A, CHRNA3, IMPG2, FBXO40, RASD2,
ZSWIM2, RARG, NFIB, TMEM254, HSPA12A, KCNJ8, PRG4, RNF170, FOXE1, ZNF195, SYNJ2BP, LRP2BP, DRC11, ST8SIA3, ZBTB42, AFF2, ELL2, PHF14, DNAJC21, DNAJC27, GHR, PTGES3, PCGF5, IGF2BP3, DAZAP2,
CYP8B1, USP25, SPCS3, CCN3, TMTC3, CYP4F3, GOPC, USP37, TRAPPC3L, GNG12, ZFYVE21, SLC31A1, BTG2, MBNL3, PCDH20, PTBP3, ANKRD24, ENOX2, ZBTB9, FEM1C, KLHL5, DSCR4, ZNF431, RSPO2, DEPDC1,
SEC22C, ZNF652, ARRB1, ZNF217, ZNF704, GK, RBL1, ATP5MC3, TUBB1, PTPRE, EDARADD, SPRY4, FABP3, SCAMP1, ITIH5, TIMP3, OPCML, FEZ2, NDN, DPY19L2, ZDHHC15, TLL1, ZFYVE27, MGAT5B, PARP11,
LINC02902, TRIB3, ENTPD1, EMB, MSL3, SLC25A24, RWDD4, LINC02909, PLRG1, MMAA, CACNA1D, GAB1, USP13, MTMR6, ARHGEF7, BBS4, QSER1, SCRT1, GLUL, ZNF793, LIMK2, PPP1R2, ZDHHC11, EPHA3, TTPAL,
MYO3B, DCAF6, TNFRSF1B, PTDSS2, APBB2, DNER, HEATR1, RAB12, MDFIC, OLA1, MID1, OXR1, LRRC8C, RNASEL, TSHR, CCDC62, SLC5A8, ADAM30, TCAIM, THAP1, STK32A, PNMA3, SYN3, ZIC3, STRBP,
GGA3, SMG1, CDKL2, MAP4K3, RASSF8, LAMA1, CCSAP, ZNF230, ZNF84, SLC1A3, TWF1, MCOLN2, DYNLT1, ERI2, ASB6, EPDR1, PEAK1, NDUFAF6, IFIT2, SECISBP2L, FOXH1, BAGE, ZNF33B, DGKE, ZNF490,
TRAF1, NGF, ZNF829, AKT1S1, ENTPD7, ZNF25, IRF1, ZNF90, PCDHB12, TRARG1, SLC12A3, SAPCD2, KLHL12, MTUS1, HOXA9, METTL9, RAB1A, MAF, IL20RA, SP4, ANTXR1, KSR2, KBTBD7, ACVR2B, UNC5C,
FAM110C, ORAI2, PGM1, RBFA, USP38, KLHDC8B, LRPPRC, CYP2U1, MORN2, IPO9, NIPAL3, LPAR1, IGF2BP1, LSAMP, NAPEPLD, SNX18, SPON1, GLOD4, ATP6V1A, AHRR, CD177, POLR3GL, ZC3H12B, LRP12, TMEM11,
NSUN5, TNFSF15, SLAMF7, PRKACB, ERVV-1, KIF5B, TPM4, EARS2, PDZD2, SBF2, RDX, TACR1, ZNF117, EXOG, IL6ST, MED9, LRTOMT, UGT2A3, PKHD1, CCDC174, EEA1, NEBL, CCDC82, HBS1L, CLEC2D,
SP110, MATN2, GNB5, SLC49A4, LDLRAD4, ANK2, RANBP2, PGAP1, RUNX3, SLC41A2, GRTP1, GCNT2, UBN2, CEACAM21, KDM7A, OSGEPL1, SNCA, AGPAT4, DDI1, NOX3, SCCPDH, PDHA1, BCL2, FRG2, JHY,
ECRG4, XPO4, HTR1F, PGPEP1, PPARGC1A, AKAP11, SOST, PNPT1, NEDD4L, KIF11, ZNF92, ARSK, ZNF714, SLAIN2, HNRNPLL, ACTMAP, CARF, ZNF266, FYCO1, L2HGDH, DNAJC13, DIS3, TWSG1, PLAGL2, CHD2,
DNAJC3, COPS6, SEC31A, FLRT2, TFRC, C18orf54, DUXA, PCDH11X, CIPC, SLC6A20, GRIA1, MBL2, BMPR2, KRT6B, INPP4A, CDHR3, IKZF4, MTMR12, SCAF8, SUSD5, TMLHE, SERP1, GCLM, ABCC9, ASPN,
PCLO, CORIN, SFT2D3, BDH2, XKR5, ATP11A, POFUT1, CDH1, BBS7, EPS15L1, ZNF441, E2F7, EPPIN-WFDC6, SOHLH2, AHCYL1, DTNA, HSPA5, AK3, RORA, IRS1, EBF1, TEAD1, NPY2R, INSR, TNFSF4,
PAQR3, PCDHB4, ESRP1, RPRD2, CRTC1, KLF10, TMCO1, TTC28, KCTD15, OR7A5, IFNAR2, ANK3, WDR36, FAM218A, FKBP5, SEL1L3, PLEKHA3, SAMD8, KDM5C, PTPN21, RPL31, VSTM2B, CREB3L2, ST8SIA4, PCDHA9,
TMEM117, MED13L, PURA, NUDT19, CX3CL1, ID4, FREM2, TAOK1, OPA3, SLC36A1, ANXA4, COBLL1, FGF2, INHBC, TINF2, CMPK2, ODF2L, POF1B, RBM47, ZNF506, PPM1E, SNRNP48, AKAP7, C11orf87, FASLG,
BRAP, SP100, LGALS13, NALF2, RC3H1, EML2, PSMB5, SWSAP1, APP, RBBP5, ERAP2, CGNL1, USP24, PRKAB2, KCNV1, BNIP3, ZBTB10, LY75, YAF2, DNAJB6, SMARCE1, NLGN4X, ZNF582, BTNL9, UBTF,
CACUL1, REEP3, PGR, PAG1, PTGFRN, SCARA3, ABI2, DBT, FSCN3, NGFR, PLSCR1, ZBTB24, DDHD1, RAPGEFL1, APOL6, MEX3A, GOSR1, ABCB5, PRRG1, CACNB2, TNFRSF9, RPS6KC1, SOCS6, CDC14A, ITCH,
RTL3, CASP10, CNR1, EPHA4, SPAG9, PPARA, TBC1D12, EFEMP1, FZD5, GPR68, IPMK, DUSP4, DSEL, CUX1, HS6ST2, RBBP6, PDE11A, PFKFB2, OS9, SLC5A7, TMPRSS4, HNRNPU, CCNE2, ALDH1A2, GYS1,
GABBR1, SLC7A11, AK7, TPRX1, ACTR1A, RASGRP3, ETV1, VCF2, TMEM164, STAM, LPP, CDKN2B, VCPIP1, ANGPTL2, MMD, ADGRL4, NXPE3, ZNF592, OSBPL3, SLC22A13, ADCY2, DSTN, PFKM, DOCK7, KLF12,
GHSR, HAVCR2, NME4, DERL2, UST, PTPN12, PODXL, RNF126, ARHGEF10, MARCHF1, RETSAT, PI15, RBAK, TRA2A, AFF4, ZIC5, F11, KCTD9, FKBP1B, ANKLE1, MOB3C, POLR2M, THUMPD3, GRIP1, CAPN13,
ETF1, NUP35, EIF4E3, G2E3, KLHL29, TAF1, PDE4DIP, RECQL5, ECM2, ZNF618, RIMKLA, XKR7, OTUD7A, ADGRE2, ADAMTS9, FAM76B, LRP8, ARL17A, AP1S2, TOP2A, TXNDC12, WHAMM, SYPL1, SCARB2, WDFY1,
UBXN2A, ANKFY1, HS6ST1, XRN1, ATXN1L, VPS37A, DMRT3, MLYCD, VPS13C, PPFIBP2, ZFP1, C1QTNF3, KCMF1, OPN5, PON1, SMAD2, ATF7, GORASP1, LARS1, AGMAT, LY6S-AS1, VNN1, ASB7, PALS1, ASPH,
SAMD5, SHOC1, NLRP1, DDR1, PALM, KCNA4, DNAJC19, GPR26, SEC31B, ST6GALNAC3, ARGFX, WDR33, METTL8, KRT1, UBE2J1, ARRDC4, FOXD4L6, CCDC169-SOHLH2, SS18, PELO, CAPN9, MYH9, RBBP9, SMC4, PLEKHH1,
ZNF26, OLFM3, THAP3, ITGA2B, SF3B3, C11orf58, BCL2L14, GADD45A, SIK3, COPZ1, DCC, ATP6V0D2, PFAS, OR51E2, PXN, CERS6, TOMM20, RIC8A, CDC42SE2, MDM4, OSBPL8, ZNF37A, SRD5A3, LSMEM2, ENPP6,
PITPNA, ISX, LOX, RTL4, EEIG2, RIMOC1, JAM3, FGFR1OP2, SOBP, CDADC1, GRB10, CHL1, FBXO21, CEP192, QKI, PWWP3B, TCF12, DCK, POU2AF1, DRC8, SLC36A3, AMMECR1L, PRND, GLYATL1, PLEK,
HNRNPDL, MTMR7, FANCD2, PRTG, RTL8A, LSM12, LRRC8B, NEUROD4, RAB11FIP2, PPP2R3A, CLDN12, GLIPR1L1, PHACTR2, CDK4, HECW1, PIK3AP1, CTNNA1, YWHAZ, SLFN5, PPP1CB, ABCD1, ARMCX1, PIGK, SLCO1A2, MAP3K1,
PCDHB7, TRIM14, ZNF778, NETO1, NBPF15, WWC1, CPSF4, ERG, NAV2, LRRC27, PARD3B, PDE12, GPR12, PTGER3, NFYB, ADH7, RBM27, CALM2, CP, CYBRD1, ELOA, ATG7, SNX16, ZNF696, DOK6,
CARINH, ZMYND8, RGS7BP, MAP1S, HMG20B, FXR1, SPIRE1, LRP1B, ADAMTSL3, RASL12, SLC38A11, WASL, VAPB, USP9X, ZNF385A, ZNF765, PCDH7, UBE2D4, SYT14, ELL, MOCS1, EVI5L, ACOX1, YIPF6, MCAM,
PHC3, HERPUD1, RABGEF1, CAPRIN1, VPS26A, NLRP11, TMEM200B, CDK6, ADGRG2, STX6, MELTF, AGO2, MBOAT1, ICE2, LRP11, RAP1GAP2, FUNDC2, SASS6, UTY, RIMS2, PRP4K, ATP6V0E2, CLDN18, LRRC1, ILDR2,
SLC66A1LP, COMMD10, VWA8, CCN4, LGALS16, SMC1A, FGF5, POLR3A, CDK17, RELCH, SEMA4G, TRIM13, ADAR, OTUD4, THUMPD1, CXCL10, COL24A1, TXLNB, MAP3K11, ZBTB38, SLC67A2, CACNG8, KLHL31, HLTF, KDM4C,
LUC7L2, GPRC5B, PEX7, TMEM236, ACOT13, CADM1, ADAM17, LYRM4, HMCN1, RAB6A, REM1, G6PC2, UBA6, KIAA0319, FLT1, ZNF208, BSPRY, PRKCB, ATP7A, WNT7B, MPHOSPH8, ZBTB41, PECAM1, SIRT1, GOLPH3L,
ABHD4, MYO1D, CUBN, CHIT1, PSMD11, MYLIP, SCML2, GNPNAT1, SOX30, EFR3A, ESRRG, TRMT9B, NKAIN1, U2SURP, NTN1, KBTBD3, SLC2A12, TFEC, PTPRJ, CARNS1, SEZ6L, SEC24A, ZDHHC21, SGK3, PTAR1,
CELF3, PLD5, PCBD1, CEP126, PEX5, GIN1, ZNF304, FAM241A, FBXO39, PTPN5, NALF1, IL15, ZNF248, SORT1, SH3D19, EPHA7, RHEB, SGMS1, KANK2, MAPK14, MAN1A2, PRMT2, BEST2, MTFR2, TNFSF10,
FGD4, TRPC5, ZNF322, ZNF273, TSTD2, TET1, RGR, ZNF555, RAB3D, ZNF708, SLC2A2, MTX3, RB1CC1, ZNF516, ASTN1, ECM1, ANKRD33B, NADSYN1, SMURF2, RGS17, DDX60L, AMIGO2, PPIL6, PRRC1, CREB5,
ZBTB2, MARK3, TENT5B, CEACAM6, GPR85, ZNF554, SCAI, ZNF10, GPC6, GORAB, C1GALT1, MCFD2, ITGA6, RBSN, FLNB, ITGB8, PLEKHA5, NR3C1, CD1D, DNM3, ZNF280D, RMND5A, SH3BP5, WDR25, CYP4F2,
SLC25A18, PDCD2, TLNRD1, GDAP2, CCDC50, NUDT13, HSD11B1L, RBMS2, ATOH8, LMNA, POLR1B, BPNT2, CALCOCO2, MOAP1, TMTC1, PARP8, ADAM22, MPL, SNX12, ITGAV, SLC25A46, PTGR3, ITPRIP, ZNF24, TMEM86A,
MAGT1, SHISA9, CACNA1E, WASF3, NEGR1, TXLNG, ADIPOR2, KCNAB1, SH3GL1, METAP2, TXNDC5, GCOM1, RAD23B, IGSF3, GRM6, GPD1L, CYP20A1, DYNC1LI1, MRFAP1, DCP1A, GINS1, OGFOD3, PIK3R6, PPP3CA, MAPK1IP1L,
RIMS4, FAM161B, RO60, B3GALNT1, TMEM130, STN1, MVB12B, STOML3, SCD, FAM43A, SLC39A6, PCDH11Y, EBF3, FGFR2, DENND1B, SIK2, BAMBI, GLS2, CISD2, FRAT1, SMURF1, RPL28, BLTP3A, STXBP5L, TRPM8,
CELF2, RALGAPB, AGPS, LBR, KCNRG, PPARGC1B, SLC25A19, SEC14L3, PMF1, ERC1, NIN, STAU2, VXN, NUDT3, GUCY1A1, STARD7, KAT7, EGLN1, PKN2, RIMKLB, CNOT7, FOXD4L3, SLC7A2, TMPRSS11BNL, TNPO1,
VAMP4, PCDH18, R3HDM2, NCBP2, KRTAP4-7, SLC11A2, MLF2, CCDC150, NSMF, BCL11A, FAM91A1, TPRG1, THPO, MAP1B, TP53I11, NOX4, KAT2B, PARD6B, TOM1L2, PTPN23, SPNS3, CUL5, GPLD1, PITPNM3, PCNP,
ZFP30, VSIR, OPRK1, ATP8B4, GASK1B, IFI44L, TCTA, PALM2AKAP2, SHC3, GSKIP, TNNI1, NAALADL2, IL16, MXRA7, WDR5B, UTP15, TET3, SIGLEC10, CRISPLD2, CCDC117, ZNF609, BRWD1, ELAPOR2, RPS10-NUDT3, CCNYL1,
WDFY3, PMM2, TEX22, BACH2, SLC30A9, TRAF6, FAT3, EMILIN2, MPZL1, RPE65, HELZ, C9orf72, VPS41, MTF1, MTRNR2L7, ZNF138, VWC2, ZEB2, ZDHHC24, SLC38A4, SHPRH, KIF3B, CCDC69, CCDC39, EML4,
NMNAT2, PIK3R3, DIXDC1, TCEAL6, PLN, PSMB2, RNMT, LGR4, SPRY3, ACSL3, DNALI1, RCOR1, FAM8A1, ZNF254, CD59, EPGN, LMO4, ARNT2, C2orf72, ZNF22-AS1, CSF1R, SSH1, FAM9C, ZNF43, RAC1,
ELN, IL17F, CSNK1G3, WBP2, TADA2B, NEURL1B, YWHAQ, EPCIP, RNF125, RAB35, UBE2W, KLHL41, H3-3B, LACTB2, CAPN6, SMCO1, RNF187, UBE3C, ALDH4A1, KRTAP20-3, CCNT2, MFSD6, ALG1, AMOTL1, CDC73,
FAM133B, ACER2, LCA5, RBM41, WSCD1, SGTB, POP5, MRPL30, NUP188, NAA50, PTPRB, CYP1A1, MYO19, CMYA5, ADAMTS3, GPC5, XKRYP7, ZNF716, CYP4F11, MGLL, TOR1AIP2, POGK, RBM11, RAPGEF5, C2CD2,
AGTR1, CREBL2, CTSE, ARL13A, PTTG1IP, MYCL, SLC37A3, LCOR, PHACTR1, CSNK1A1, TRAPPC9, CAPN7, UNC5A, PROK1, HEPHL1, C1orf74, ZNF107, USP46, SGCD, ZNF681, GTF3C3, RCHY1, NDUFB6, PIGL, PLA2R1,
CHM, MEGF9, SCNN1D, GTF2IRD1, MAPKBP1, ZNF680, NCALD, CBX5, PAXBP1, TMF1, HEPACAM2, APOBEC4, UNKL, USP6NL, ZFP3, CHST11, FRY, ZNF229, RHOBTB3, RERE, LRRTM3, CXCR2, A1CF, RIOK2
